# interleukin-27-mediated signaling pathway

Organism: Macaca mulatta
Source: Gene Ontology annotations
Aspect: biological process
Evidence codes: IBA biological aspect of ancestor; IEA electronic annotation

The series of molecular signals initiated by interleukin-27 binding to a receptor on the surface of a target cell, and ending with the regulation of a downstream cellular process, e.g. transcription.

Genes annotated directly (4):
- OAS2 (2'-5'-oligoadenylate synthetase 2): involved in, IBA; IEA
- OASL (2'-5'-oligoadenylate synthetase like): involved in, IBA; IEA
- OAS1 (2'-5'-oligoadenylate synthetase 1): involved in, IBA; IEA
- OAS3 (2'-5'-oligoadenylate synthetase 3): involved in, IBA

Genes annotated directly: involved in, IEA (4):
MX1, IL6ST, IL27RA, STAT1

Identifier: GO:0070106
Synonyms: IL-27-mediated signaling pathway; IL27RA/IL6ST signaling pathway; interleukin-27-mediated signalling pathway
Parent terms: is a cytokine-mediated signaling pathway
